GO term: regulation of interleukin-8 production
Species: Bos taurus
Database: Gene Ontology annotations
Description: Any process that modulates the frequency, rate, or extent of interleukin-8 production.
Identifier: GO:0032677
Synonyms: regulation of IL-8 production
Parent terms: is a regulation of cytokine production
Regulates: regulates interleukin-8 production
Child terms with annotated genes: negative regulation of interleukin-8 production (9); positive regulation of interleukin-8 production (33)
Aspect: biological process
Evidence codes: IEA electronic annotation

Genes annotated directly (1):
- PTPRC (protein tyrosine phosphatase receptor type C): involved in, IEA

Further genes annotated to more specific terms (41):
ADIPOQ ANXA1 APOA2 BCL3 BPI CACTIN CD244 CD74 CHI3L1 CLEC7A DDIT3 DUOX1 ELANE F2R F2RL1 FADD GDF2 HYAL2 IL1B IL6 KLF4 LBP LEP NOD1 NOD2
NOS2 PRKD2 PTPN22 PYCARD RAB1A RIPK1 SSC5D STAT3 SYK TIRAP TLR6 TLR7 TLR8 TLR9 WNT5A ZNF580
